APOBEC3A
Homo sapiens, miEAA, miRTarBase mature

microRNAs (21):
- hsa-miR-640
- hsa-miR-6790-3p
- hsa-miR-378a-5p
- hsa-miR-4757-5p
- hsa-miR-212-5p
- hsa-miR-519d-5p
- hsa-miR-6821-3p
- hsa-miR-6848-3p
- hsa-miR-504-3p
- hsa-miR-6878-3p
- hsa-miR-3652
- hsa-miR-4638-5p
- hsa-miR-4430
- hsa-miR-1307-3p
- hsa-miR-6843-3p
- hsa-miR-6744-3p
- hsa-miR-1976
- hsa-miR-122-5p
- hsa-miR-143-5p
- hsa-miR-3135b
- hsa-let-7a-3p
